ZNF578 (zinc finger protein 578)
Homo sapiens, ChEA3 tissue library, other lower GI

Content: genes co-expressed with the factor in samples of this tissue

Co-expressed genes (300):
ZNF559-ZNF177, RFESD, CYP2G1P, GPALPP1, HAUS2, ORC3, NAF1, EYA1, JKAMP, RLIG1, SPIN4, CCT6A2P, FBXO24, NXPE3, DGKE, FPGT-TNNI3K, ZNF605, LRRC37B, NSUN6, OSGEPL1, RBM48, KBTBD7, TTC5, ZNF883, RP11-848P1.9,
ADCY10P1, CLHC1, METTL6, SNX16, ZNF702P, SRD5A2, MCTS2, EPC1, FBXO22, ZNF44, ZNF606, GTF2IP23, HDX, OTUD6B, IFT70A, CTDSPL2, ALG1L2, FSD2, ALG10, ZNF718, ZNF197, OBI1, LHX4, TAF1A, BMS1P10,
CHRFAM7A, ZNF404, TMEM128, GABPB1, ANKRD18EP, LRIF1, FANCB, DHX29, KLRA1P, ROCK1P1, OR2A7, RNF2, CBLL1, ZNF391, SLFN12, OAZ3, THUMPD3, MCMDC2, CTD-2104P17.1, IMPA1, ZNF137P, WDR89, CTB-16J4.1, ZNF680, NUDT6,
MSANTD4, PIP4P2, ZNF322, ROCK1, RP11-504P24.3, PDP2, PGGT1B, GNRH1, SUMO2P15, ZNF256, RPS3AP46, ZBED5, BRAFP1, CUL5, C3orf38, DONSON, IFT74, HNRNPA1P16, AMN1, ZNF98, GRPEL2, STK31, TLCD4-RWDD3, TEX21P, CREB1,
RPS6KB1, OVCH1, RCAN3, ZNF852, NOXRED1, FBXL13, ZNF658, ERLEC1P1, GLIPR1L2, TBCE, RAB40A, ZNF816, OR2C3, ERCC8, PFN1P2, ZNF529, RP5-1173I20.1, DPY19L2P2, ZFP2, ZNF43, CEP57L1, OCLM, ZNF816-ZNF321P, UBE2Q2, ZNF730,
THAP9, DPY19L4, SLCO5A1, SNAPC1, SMURF2, ZNF345, RXYLT1, RP11-266K4.1, PHF6, PLD5, ZNF252P, RP11-814E24.3, DISC1, MZT1, TM4SF18, MOSMO, ZNF550, TAOK1, CSNK1A1P1, SLC6A17, RP11-313J2.1, ZNF781, ZNF627, ZNF615, CIBAR1,
DPY19L2P3, GNRHR, C5orf34, RP11-271K11.5, ZNF626, ZNF180, BAG4, RP11-160C18.2, LRRC9, CCDC110, ZNF585A, CCSAP, ZNF573, RP11-504G3.4, ZNF887P, FAM220A, ICA1L, SLC38A6, ZNF441, NPIPB9, LRRC58, RP3-382I10.7, GRIP1, ANKEF1, METTL15,
ZNF616, LDHAL6FP, GCSH, ZFP90, EDRF1, IFT70B, SMIM14, GLUD2, DTWD1, NBEAP3, TPTE2P2, BMS1P22, SIAH1, RUFY2, ZNF595, XX-CR54.1, TMEM167A, RP11-204M4.2, TMF1, ZFP30, FAM153A, CH17-64J14.4, ABCB4, PUS7L, NANP,
ZNF136, G2E3, KBTBD3, TRIM59, ZNF721, GIN1, HERC5, NARS2, ALG10B, CDC40, SPATA2P1, ZNF790, MRPS31P4, L3HYPDH, PLGLB1, C21orf91, CDC42P3, LRRC37A6P, TBR1, TMEM170B, MACROD2, RP11-335G20.7, U2SURP, CTD-2083E4.5, ZNF566,
ANKRD6, CTD-2062F14.2, RAB11FIP2, ZNF841, GNPNAT1, APIP, ABTB3, GTPBP10, INO80D, C2orf69, RP11-345P4.6, DUSP19, OR7A17, ZNF525, ZXDA, NDUFV2P1, NPAP1, ZNF879, RAB18, PDE6C, HMGB1, FAM120C, RP11-1023L17.1, HERC2P4, L3MBTL3,
ZNF891, RP5-1021I20.4, METTL8, ZNF141, RP11-606M12.1, RP5-966M1.7, BET1, HTRA4, HLTF, ZNF253, SANBR, PALB2, RUNDC3B, UBE2Q2P2, ZNF582, VDAC1P8, MDM2, RBMXL1, AC008914.1, NDUFAF4P3, OR1Q1, SCAI, LL22NC03-80A10.6, ZNF350, BCLAF3,
BEND3P1, GULP1, AASDH, AASDHPPT, DCD, FAM149B1, FBXO4, HYCC2, ZNF624, NAA35, GLMN, NALCN, BRMS1L, RP11-210N13.1, CD226, GLUD1P3, RP11-553D4.2, MRPS31, WRN, UFL1, FCF1, DNAJB14, SUGT1P3, MAP4K5, ZNF732
